GO term: pronephric distal tubule development
Species: Xenopus tropicalis
Database: Gene Ontology annotations
Description: The process whose specific outcome is the progression of the pronephric distal tubule over time, from its formation to the mature structure. A pronephric nephron tubule is an epithelial tube that is part of the pronephros.
Identifier: GO:0035777
Parent terms: is a pronephric nephron tubule development; is a distal tubule development
Aspect: biological process
Evidence codes: IEA electronic annotation

Genes annotated directly (1):
- osr1 (odd-skipped related transcription factor 1): acts upstream of or within, IEA
